DZIP1L human tf ARCHS4 coexpression
Homo sapiens, Enrichr library ARCHS4 TFs Coexp

Set type: genes whose expression correlates most with the named gene across public RNA-seq samples
Resource: http://amp.pharm.mssm.edu/archs4

Genes (299):
ABCA13, AC130709.1, ADH7, AGBL2, AGR3, AK7, AK8, ALDH3A1, ALDH3B1, ALOX15, AMY1C, ANKMY1, ANKRD66, APOBEC4, AQP5, ARHGAP39, ARMC3, ATP2C2, BPIFA1, BPIFA3, BPIFB1, C11orf16, C11orf97, C16orf78, C1orf87,
C20orf141, C2orf78, C7orf57, CABCOCO1, CABS1, CACNG6, CALR3, CAPN9, CAPS, CAPSL, CATSPERD, CCDC146, CCDC17, CCDC170, CCDC180, CCDC187, CCDC188, CCDC190, CCDC33, CCDC40, CCDC54, CCDC60, CCDC78, CCDC89, CD164L2,
CDHR3, CDHR4, CDS1, CELSR1, CETN2, CFAP100, CFAP126, CFAP141, CFAP157, CFAP184, CFAP221, CFAP263, CFAP276, CFAP43, CFAP44, CFAP45, CFAP46, CFAP52, CFAP53, CFAP57, CFAP61, CFAP65, CFAP70, CFAP73, CFAP77,
CFAP90, CFAP91, CFAP99, CHST9, CIBAR2, CIMAP1B, CIMAP3, CIMIP1, CIMIP2B, CLIC6, CLXN, CNGA4, CR392000.1, CRACDL, CROCC, CROCC2, CST13P, CTA-246H3.8, CTD-2008P7.6, CXCL17, CYP2B7P, CYP2F1, CYP4B1, DCDC2B, DHRS9,
DLEC1, DNAAF1, DNAAF3, DNAAF8, DNAH1, DNAH10, DNAH12, DNAH2, DNAH3, DNAH5, DNAH6, DNAH7, DNAH9, DNAI1, DNAI2, DNAI7, DNAJA4, DNAJB8, DNALI1, DRC1, DRC10, DRC3, DRC7, DRICH1, DTHD1,
DUOX1, DUSP21, DYNLRB2, ECRG4, ECT2L, EFHC1, ERICH3, FAM187A, FAM187B, FAM216B, FAM81B, FANK1, FHAD1, FNDC8, FOXJ1, FRMPD2, FRMPD2B, GARIN1B, GARIN3, GARIN4, GARIN5B, GARIN6, GAS2L2, GIGYF2, GOLGA6C,
GSTA2, GTF2IP12, GTF2IP20, H1-9P, HOATZ, HOMER2P1, HS3ST6, HYDIN, IFT140, IFT172, IQCE, KATNIP, KIF19, KIF2B, LDLRAD1, LIAT1, LOC102723475, LRP11, LRRC10B, LRRC18, LRRC23, LRRC43, LRRC46, LRRC56, LRRC71,
MAP3K19, MAPK15, MARCHF10, MORN5, MROH9, MS4A8, MSMB, MUC15, MUC4, MUC5AC, NEK10, NHLRC4, NSUN7, NWD1, ODAD1, ODAD2, ODAD3, ODAD4, OMG, PCSK4, PIERCE1, PLEKHG7, PLEKHS1, PPP1R2C, PRDX5,
PRM2, PRR29, RAB36, RABL2B, RGS22, RIBC1, ROPN1L, RP1, RP11-104H15.12, RP11-114H24.2, RP11-1379J22.7, RP11-24M17.5, RP11-266L9.3, RP11-384K6.6, RP11-457D20.2, RP11-467J12.4, RP11-483E23.2, RP11-486O13.5, RP11-527L4.9, RP11-566K19.5, RP11-613H2.1, RP11-798K23.3, RP11-91K8.4, RP11-98J23.1, RP13-254B10.1,
RP5-860F19.8, RRAD, RSPH1, RSPH10B, RSPH4A, SAXO2, SAXO4, SCGB1A1, SCGB3A1, SEPTIN4, SLC22A4, SLC44A4, SLPI, SNTN, SOX30, SPACA4, SPAG17, SPAG6, SPAG8, SPATA3, SPATA31A1, SPATA31C1, SPATA31C2, SPATA31D1, SPATA31D4,
SPATA31D5P, SPATA31E1, SPATA31F1, SPEF1, SPEF2, SPEM2, SPPL2C, SRD5A2, SRRM5, ST6GALNAC2, STOML3, TBATA, TBC1D28, TBC1D3B, TBC1D3G, TBC1D3P1, TEKT1, TEKT4, TEX26, TMEM190, TMEM231, TMPRSS4, TNP1, TNP2, TPPP3,
TRIM42, TRPV4, TSPAN1, TSPAN19, TTC21A, TTC29, TTLL10, TTLL8, TTLL9, TUBA4B, TUBB4B, TXNDC2, U51561.1, UBQLNL, UBXN10, VWA3A, VWA3B, WDR38, WFDC2, WFDC6, WNT9A, ZBBX, ZDHHC1, ZMYND10
